# ovarian small cell carcinoma

Organism: Homo sapiens
Source: Harmonizome dataset DISEASES Text-mining Gene-Disease Association Evidence Scores
Set type: disease
Association: gene-disease associations from automated text-mining of biomedical literature
Measurement: association by text-mining

Genes (25):
- TTF1 (transcription termination factor 1)
- PTHLH (parathyroid hormone like hormone)
- TSPY1 (testis specific protein Y-linked 1)
- ENO2 (enolase 2)
- TSPY10 (testis specific protein Y-linked 10)
- TSPY3 (testis specific protein Y-linked 3)
- MAGEA4 (MAGE family member A4)
- TXNL1 (thioredoxin like 1)
- SYP (synaptophysin)
- FRZB (frizzled related protein)
- SMARCA4 (SWI/SNF related BAF chromatin remodeling complex subunit ATPase 4)
- PTH (parathyroid hormone)
- CALCR (calcitonin receptor)
- NANOG (Nanog homeobox)
- CALB2 (calbindin 2)
- B3GAT1 (beta-1,3-glucuronyltransferase 1)
- EWSR1 (EWS RNA binding protein 1)
- TP53 (tumor protein p53)
- KRT5 (keratin 5)
- CALCA (calcitonin related polypeptide alpha)
- WT1 (WT1 transcription factor)
- CD34 (CD34 molecule)
- CHGA (chromogranin A)
- TSPO (translocator protein)
- CD86 (CD86 molecule)
